Relations of Homo sapiens NDUFA10 in MSigDB transcription factor motif sets, through Pathway Commons

NDUFA10 has its expression controlled by ATF2; ATF3; ATF4; CREB1; E4F1; JUN.